GO term: regulatory ncRNA-mediated heterochromatin formation
Species: Sus scrofa
Database: Gene Ontology annotations
Description: A heterochromatin formation-based gene silencing process mediated by a regulatory non-coding RNA molecule that occur before the beginning of trancription.
Identifier: GO:0031048
Synonyms: ncRNA-mediated heterochromatin formation; RNA interference-like chromatin silencing; RNA-dependent heterochromatin formation; RNA-mediated chromatin silencing; RNA-mediated transcriptional silencing; RNAi-directed chromatin silencing
Parent terms: is a regulatory ncRNA-mediated gene silencing; is a heterochromatin formation
Child terms with annotated genes: piRNA-mediated heterochromatin formation (11); siRNA-mediated heterochromatin formation (1)
Aspect: biological process
Evidence codes: IBA biological aspect of ancestor; IEA electronic annotation

Genes annotated directly (2):
- DNMT3A (DNA methyltransferase 3 alpha): involved in, IEA
- LOC102165761 (heterogeneous nuclear ribonucleoprotein U): involved in, IEA

Genes annotated directly: involved in, IBA (4):
ARB2A, LOC100522163, NRDE2, ZNFX1

Further genes annotated to more specific terms (11):
- C6H19orf84 (chromosome 6 C19orf84 homolog)
- DDX4 (DEAD-box helicase 4)
- DNMT3L (DNA methyltransferase 3 like)
- FKBP6 (FKBP prolyl isomerase family member 6 (inactive))
- PIWIL1 (piwi like RNA-mediated gene silencing 1)
- PIWIL2 (piwi like RNA-mediated gene silencing 2)
- SPOCD1 (SPOC domain containing 1)
- TDRD1 (tudor domain containing 1)
- TDRD3 (tudor domain containing 3)
- TDRD5 (tudor domain containing 5)
- TDRD9 (tudor domain containing 9)
